Organism: Homo sapiens
Source: Enrichr library huMAP
Set type: proteins that physically interact with the named protein or belong to its complex
Resource: http://proteincomplexes.org/

Genes (10):
SF3B2 SMU1 SNRPD1 SF3A1 DDX17 DDX5 IK SF3A3 MCTS1 RUVBL1

Gene list: TCERG1
